# ICD10:F419

Organism: Homo sapiens
Source: DISEASES (Jensen lab), knowledge channel; confidence from 1 to 5

Genes annotated directly (2):
- SLC6A4 (solute carrier family 6 member 4): confidence 5, MedlinePlus
- HTR2A (5-hydroxytryptamine receptor 2A): confidence 5, MedlinePlus
